# ERAD pathway

Organism: Homo sapiens
Source: Gene Ontology annotations
Aspect: biological process
Evidence codes: IBA biological aspect of ancestor; IC inferred by curator; IDA direct assay; IEA electronic annotation; IGI genetic interaction; IMP mutant phenotype; ISS sequence or structural similarity; NAS non-traceable author statement; TAS traceable author statement

The protein catabolic pathway which targets endoplasmic reticulum (ER)-resident proteins for degradation by the cytoplasmic proteasome. It begins with recognition of the ER-resident protein, includes retrotranslocation (dislocation) of the protein from the ER to the cytosol, protein modifications necessary for correct substrate transfer (e.g. ubiquitination), transport of the protein to the proteasome, and ends with degradation of the protein by the cytoplasmic proteasome.

Genes annotated directly (74):
- MAN1B1 (mannosidase alpha class 1B member 1): involved in, IDA PMID:10521544; IMP PMID:18003979; IMP (occurs in endoplasmic reticulum quality control compartment) PMID:18003979; IMP (occurs in endoplasmic reticulum) PMID:21062743; 2 more
- UFD1 (ubiquitin recognition factor in ER associated degradation 1): involved in, IMP (has input PTGS2; part of cellular response to misfolded protein) PMID:24089527; NAS PMID:28819009; IBA
- RNF5 (ring finger protein 5): involved in, IMP PMID:19269966; IMP PMID:24019521; IBA; IEA
- FBXO6 (F-box protein 6): involved in, ISS; IBA; IEA
- ECPAS (Ecm29 proteasome adaptor and scaffold): involved in, IMP PMID:15496406; IBA
- EDEM3 (ER degradation enhancing alpha-mannosidase like protein 3): involved in, IMP PMID:25092655; IEA
- EDEM1 (ER degradation enhancing alpha-mannosidase like protein 1): involved in, IMP PMID:21062743; IMP (has input ATF6) PMID:25092655; ISS; IEA
- AMFR (autocrine motility factor receptor): involved in, IDA PMID:11724934; IMP PMID:16168377; IDA PMID:17872946; IMP PMID:24810856
- RHBDD1 (rhomboid domain containing 1): involved in, ISS; IEA
- GET4 (guided entry of tail-anchored proteins factor 4): involved in, IMP PMID:21636303
- ATF6 (activating transcription factor 6): involved in, NAS PMID:17765680
- HSPA5 (heat shock protein family A (Hsp70) member 5): involved in, TAS PMID:19816510; IBA
- UBXN8 (UBX domain protein 8): involved in, IMP PMID:21949850; IEA
- TMEM129 (transmembrane protein 129, E3 ubiquitin ligase): involved in, IMP PMID:24807418
- STUB1 (STIP1 homology and U-box containing protein 1): involved in, IMP PMID:23990462
- XBP1 (X-box binding protein 1): involved in, NAS PMID:17765680
- FAF1 (Fas associated factor 1): involved in, NAS PMID:21645854; IBA
- UBE4A (ubiquitination factor E4A): involved in, IEA; IBA
- MARCHF6 (membrane associated ring-CH-type finger 6): involved in, TAS (has input ABCB11) PMID:25088257; IBA
- JKAMP (JNK1/MAPK8 associated membrane protein): involved in, IDA PMID:19269966; IBA
- FAM8A1 (family with sequence similarity 8 member A1): involved in, IC PMID:28827405
- RCN3 (reticulocalbin 3): involved in, ISS; IEA
- BAG6 (BAG cochaperone 6): involved in, NAS PMID:21636303; IDA PMID:23129660; IDA PMID:24981174; IMP PMID:26565908; 1 more
- HERPUD1 (homocysteine inducible ER protein with ubiquitin like domain 1): involved in, IMP PMID:28827405
- RNF103 (ring finger protein 103): involved in, IDA PMID:18675248; IBA
- AUP1 (AUP1 lipid droplet regulating VLDL assembly factor): involved in, IMP PMID:21857022; IMP PMID:23223569; IEA; IBA
- STT3B (STT3 oligosaccharyltransferase complex catalytic subunit B): involved in, IMP PMID:22607976
- SELENOS (selenoprotein S): involved in, IDA PMID:15215856
- DERL2 (derlin 2): involved in, IMP PMID:16449189; IBA
- TRIM25 (tripartite motif containing 25): involved in, IMP PMID:24810856
- DERL3 (derlin 3): involved in, NAS PMID:16449189; TAS PMID:22013210; IMP PMID:22607976; IBA
- TRIM13 (tripartite motif containing 13): involved in, IDA PMID:17314412; IBA
- ASPSCR1 (ASPSCR1 tether for SLC2A4, UBX domain containing): involved in, NAS PMID:36656859
- SEC61B (SEC61 translocon subunit beta): involved in, IDA PMID:8945469
- TOR1A (torsin family 1 member A): involved in, ISS; IEA
- DNAJC10 (DnaJ heat shock protein family (Hsp40) member C10): involved in, IMP PMID:18400946; IEA
- WFS1 (wolframin ER transmembrane glycoprotein): involved in, IDA (has input ATF6) PMID:20160352; ISS (has input UniProtKB:F6VAN0); IEA
- DNAJB9 (DnaJ heat shock protein family (Hsp40) member B9): involved in, IMP PMID:18400946; IBA; IEA
- PRKN (parkin RBR E3 ubiquitin protein ligase): involved in, NAS PMID:10973942
- UBE2G2 (ubiquitin conjugating enzyme E2 G2): involved in, IMP PMID:22607976; IBA; IEA
- ERLIN1 (ER lipid raft associated 1): involved in, IDA PMID:19240031; IBA; IEA
- VCPKMT (valosin containing protein lysine methyltransferase): involved in, NAS PMID:36656859
- ERLIN2 (ER lipid raft associated 2): involved in, IDA PMID:19240031; IBA; IEA
- UBE2J2 (ubiquitin conjugating enzyme E2 J2): involved in, IMP PMID:24807418; IBA
- SEL1L (SEL1L adaptor subunit of SYVN1 ubiquitin ligase): involved in, IMP PMID:21454652; TAS PMID:22013210; IMP PMID:26471130; IMP PMID:37943610; 5 more
- VCP (valosin containing protein): involved in, TAS PMID:15215856; IDA PMID:17872946; IMP PMID:20104022; NAS PMID:21645854; 8 more
- HSP90B1 (heat shock protein 90 beta family member 1): involved in, IMP PMID:18264092; IBA
- UBXN6 (UBX domain protein 6): involved in, IMP PMID:19275885
- DERL1 (derlin 1): involved in, IDA PMID:15215856; IDA PMID:17872946; IMP (has input CFTR) PMID:18555783; TAS PMID:22013210; 3 more
- UBE4B (ubiquitination factor E4B): involved in, IEA; IBA
- USP19 (ubiquitin specific peptidase 19): involved in, IDA PMID:19465887; IBA
- OS9 (OS9 endoplasmic reticulum lectin): involved in, IMP PMID:18264092; IMP PMID:18417469; IMP PMID:19346256; IDA PMID:24899641; 2 more
- YOD1 (YOD1 deubiquitinase): involved in, IMP PMID:19818707; IBA
- EDEM2 (ER degradation enhancing alpha-mannosidase like protein 2): involved in, IMP PMID:15537790; IMP PMID:25092655
- SYVN1 (synoviolin 1): acts upstream of or within, IMP PMID:21245296 | involved in, IDA PMID:12459480; IDA PMID:14593114; IDA (has input GPR37) PMID:17059562; TAS PMID:22013210; 7 more
- NPLOC4 (NPL4 homolog, ubiquitin recognition factor): involved in, NAS PMID:28819009; IBA; IEA
- FAF2 (Fas associated factor family member 2): involved in, IMP PMID:24215460; NAS PMID:28819009; IBA
- TMUB2 (transmembrane and ubiquitin like domain containing 2): involved in, IEA; IBA
- UBE2J1 (ubiquitin conjugating enzyme E2 J1): acts upstream of or within, IMP PMID:21245296 | involved in, IMP PMID:22607976; IBA; IEA
- MAN1A1 (mannosidase alpha class 1A member 1): involved in, IDA PMID:27108681; IBA
- ERLEC1 (endoplasmic reticulum lectin 1): involved in, IDA PMID:18502753; TAS PMID:21062743; NAS PMID:40593878; IEA; 1 more
- UBXN4 (UBX domain protein 4): involved in, IMP PMID:19822669; IBA
- UBQLN2 (ubiquilin 2): involved in, IMP PMID:24215460; IBA; IEA
- TMEM67 (transmembrane protein 67): involved in, IMP PMID:19815549
- CCDC47 (coiled-coil domain containing 47): involved in, IMP PMID:25009997
- SGTA (small glutamine rich tetratricopeptide repeat co-chaperone alpha): involved in, IDA PMID:23129660
- FOXRED2 (FAD dependent oxidoreductase domain containing 2): involved in, IMP PMID:19706418; IBA
- RNF139 (ring finger protein 139): involved in, IMP (has input XBP1) PMID:25239945; IBA
- BRSK2 (BR serine/threonine kinase 2): involved in, IMP PMID:23907667
- TMUB1 (transmembrane and ubiquitin like domain containing 1): involved in, IMP PMID:21343306; IEA; IBA
- DNAJB2 (DnaJ heat shock protein family (Hsp40) member B2): involved in, IDA PMID:15936278
- UBQLN1 (ubiquilin 1): involved in, IMP PMID:19822669; IBA; IEA
- RNF185 (ring finger protein 185): involved in, IGI with RNF5 PMID:24019521; IBA; IEA
- DNAJB12 (DnaJ heat shock protein family (Hsp40) member B12): involved in, IDA PMID:21148293; IDA PMID:21150129

Genes annotated directly: involved in, IBA (19):
RNF121, PSMC6, ANKZF1, RNF175, FBXO27, MAN1C1, CLGN, FBXO2, CANX, FBXO44, CALR3, SEL1L2, NCCRP1, UBXN10, RHBDD2, MAN1A2, CALR, FBXO17, RNF145

Shown not to apply (1):
- HSP90B1 : involved in, IDA PMID:24899641

Complexes and other annotated entities (7):
- Luminal surveillance complex: involved in, NAS PMID:40593878
- VCP-FAF1 AAA ATPase complex: involved in, NAS PMID:21645854
- VCP-NPL4-UFD1-FAF2 AAA ATPase complex: involved in, NAS PMID:28819009
- ERLIN1 (ER lipid raft associated 1): involved in, IDA PMID:19240031; IBA; IEA
- VCP-remodelling complex: involved in, NAS PMID:36656859
- BAT3 complex: involved in, NAS PMID:21636303
- bZIP transcription factor complex, ATF6-XBP1: involved in, NAS PMID:17765680

Further genes annotated to more specific terms (4):
- AFG2B (AAA ATPase AFG2B)
- BCAP29 (B cell receptor associated protein 29)
- BCAP31 (B cell receptor associated protein 31)
- HM13 (histocompatibility minor 13)

Identifier: GO:0036503
Synonyms: endoplasmic reticulum-associated degradation; protein degradation by ERAD
Parent terms: is a proteasomal protein catabolic process; is a response to endoplasmic reticulum stress; is a response to chemical
Child terms with annotated genes: retrograde protein transport, ER to cytosol (19); ubiquitin-dependent glycoprotein ERAD pathway (4)
